microRNA set: GO0046930 pore complex
Species: Homo sapiens
Database: miEAA, miRWalk GO mature

microRNAs (69):
- hsa-miR-16-5p
- hsa-miR-125a-5p
- hsa-miR-192-5p
- hsa-miR-1224-5p
- hsa-miR-615-3p
- hsa-miR-96-5p
- hsa-miR-1914-5p
- hsa-miR-125b-5p
- hsa-miR-34b-3p
- hsa-miR-106a-5p
- hsa-miR-200c-3p
- hsa-miR-181a-5p
- hsa-miR-153-3p
- hsa-miR-29a-3p
- hsa-miR-93-3p
- hsa-miR-196b-5p
- hsa-miR-20a-5p
- hsa-miR-204-5p
- hsa-miR-143-3p
- hsa-miR-29c-3p
- hsa-miR-181d-5p
- hsa-miR-877-5p
- hsa-miR-122-5p
- hsa-miR-449a
- hsa-miR-34b-5p
- hsa-miR-15b-5p
- hsa-miR-296-5p
- hsa-miR-197-3p
- hsa-miR-320c
- hsa-miR-484
- hsa-miR-92a-3p
- hsa-miR-200b-3p
- hsa-miR-17-5p
- hsa-miR-34c-5p
- hsa-miR-451a
- hsa-miR-182-5p
- hsa-miR-375-3p
- hsa-miR-125a-3p
- hsa-miR-30a-5p
- hsa-miR-181c-5p
- hsa-miR-744-5p
- hsa-miR-320a-3p
- hsa-miR-186-5p
- hsa-miR-196a-5p
- hsa-miR-324-3p
- hsa-miR-148a-3p
- hsa-miR-21-5p
- hsa-miR-34a-5p
- hsa-miR-429
- hsa-miR-186-3p
- hsa-miR-365a-3p
- hsa-miR-215-5p
- hsa-miR-1-3p
- hsa-miR-630
- hsa-miR-136-5p
- hsa-miR-15a-5p
- hsa-miR-181b-5p
- hsa-miR-24-2-5p
- hsa-miR-148b-3p
- hsa-let-7a-5p
- hsa-miR-1301-3p
- hsa-miR-155-5p
- hsa-miR-195-5p
- hsa-miR-504-5p
- hsa-miR-10a-5p
- hsa-miR-29b-3p
- hsa-miR-132-3p
- hsa-miR-7-5p
- hsa-miR-103a-3p
